regulation of smoothened signaling pathway
Macaca mulatta, Gene Ontology annotations

Any process that modulates the frequency, rate or extent of smoothened signaling.

Identifier: GO:0008589
Synonyms: regulation of hedgehog signaling pathway; regulation of hh signaling pathway; regulation of smoothened signalling pathway
Parent terms: is a regulation of signal transduction
Regulates: regulates smoothened signaling pathway
Child terms with annotated genes: negative regulation of smoothened signaling pathway (18); positive regulation of smoothened signaling pathway (31)
Aspect: biological process
Evidence codes: IEA electronic annotation

Genes annotated directly: involved in, IEA (7):
RAB23 RORA IFT81 INTU IFT122 FBXL17 ACTRT1

Further genes annotated to more specific terms (48):
GSK3B, UCHL5, NCOA2, DRC4, ULK4, ULK3, PDCL, GPR161, DCDC2, KCTD21, SETD7, HSD11B2, DLG5, PRKCD, SCUBE2, GAS1, PRKACA, CDK1, SHH, TXNDC15, STK36, CCDC66, CYP27A1, BTRC, TEDC2,
ARRB2, MEGF8, PTCH1, MAPK1, TEDC1, RACK1, GLIS2, VCP, SFRP1, GRK2, TMEM216, CDON, SMURF2, GLI3, TUBD1, MOSMO, DYRK2, HHAT, SUFU, HERC4, SMO, EVC, KCTD6
